Gene list: Abnormal Cardiac Muscle Relaxation MP:0004084
Species: Mus musculus
Database: Enrichr library MGI Mammalian Phenotype Level 4 2024
Set type: genes associated with a phenotype
Resource: http://www.informatics.jax.org/

Genes (26):
Pik3cg, Atp2a2, Tnnc1, Myh6, Srl, Ndufs6, Mybpc3, Prkg1, Nos3, Mypn, Smarcd3, Glrx3, Vegfa, Slc8a1, Ddr2, Pln, Csrp3, Itgb3, Dusp8, Idua, Dnm1l, Hprt1, Fgf2, Des, Timp3,
Nos1
